# PMC7472860-mmc1.xlsx-Table B-PI3K-AKT GPM AKT1

Organism: Homo sapiens
Source: Enrichr library Rummagene kinases
Set type: gene sets mined from supplementary tables of open-access papers
Resource: https://rummagene.com/

Genes (12):
ACTR3 CAMK4 CDKN1B DAPP1 FASLG FGF22 HSP90B1 HSP90B2P LCK NCK1 SLA VAV3

Study: PMC7472860
